Organism: Homo sapiens
Source: ChEA3 tissue library, breast
Content: genes co-expressed with the factor in samples of this tissue

Co-expressed genes (300):
ZNF676, PRLR, PCDHA3, BRAF, MCCC1, ZNF883, KCNK2, CTD-2285G11.1, AC060834.2, ARHGEF12, PCDHB17P, ZSCAN16, ZNF729, ATP5MGP2, PAK2, RNF10, RP11-288G3.3, PCDHB8, ATP7A, NDUFB4P2, PCDHA1, FYTTD1, RP11-474L11.5, RP11-324J13.3, TRIM51G,
GTF2F2P2, COX6B1P5, RP11-296P7.4, FNDC8, AC003045.1, CCDC136, TRIM51DP, RP11-149F8.3, FAR2P3, HMGB1P25, PHF20, RPS26P34, MRPL53P1, ZNF92P2, RPS15AP32, RP11-403N16.5, HLA-DRB7, IL21R, BCRP7, ERVV-2, KIAA0513, RP11-296E7.1, PPP4R4, PTGER3, RP11-680E19.2,
HNRNPCL1, BCL2, RP11-119H12.3, LURAP1L, RPS10P20, NSL1, ARFGEF1, AC007279.2, AC009362.2, TMBIM7P, PGR, RTP1, ZNF728, RP11-849F2.10, HOXC10, MPP7, SERPINI2, MAP6D1, MFN1, TTLL13, WWC3, CT45A3, ZNF98, HLA-DPB2, PCDHGA7,
OLFM1, RP3-417G15.1, ELP4, CTD-2561J22.2, RP11-330L19.1, VPS26B, SLC25A44, TRAV6, CTD-2501B8.1, ADH7, RPS26P47, IFT56, PGCKA1, IGLVVI-22-1, MED13L, FXR1, ZNF107, YBX1P3, ACOT4, TRPS1, DLG2, RPS4XP9, RP1-59B16.1, TRGC2, AC009065.1,
NPEPPS, OR6K1P, GFM1, ACOT6, RP11-10F11.2, CTC-340A15.1, TIRAP, NLK, SATB1, BKGD, MYL12AP1, WASHC2EP, RPS24P6, ELL, AGGF1P3, MYBL1, ZNF736, SPATA6, YTHDF3, OSBP, GNB4, SOWAHA, RIMOC1, LGALS9DP, GPR158,
TFRC, STAM, MRPL27, ARHGAP10, ZNF492, XG, NF1, RHOT1, BRAFP1, NLE1, BNIP3P30, SUZ12, TOP3A, YBX1P6, GRAMD4P7, RPL23AP35, STT3A, TMEM268, SMCR8, RP11-313J2.1, NCAM2, YBX1P1, NMRK1, YBX1P10, UBE2V1P1,
HNRNPCP8, LMLN, ISG20L2, MTCO1P28, CTD-3233P19.8, RP11-25H11.1, ABCC6P1, PIK3CA, FMN1, SLC6A16, FKTN, ACAP2, NXNL2, GAGE13, GAGE10, USP30, VPS33A, DHTKD1, RP11-271C24.3, GAPDHP39, WDR53, FAM197Y9, CAPRIN1, CAP2, SMIM11B,
RP11-65N13.6, ZNF101P2, GNS, IGHV1OR15-3, NEMP1, CDK5RAP2, SNX19, ACOT1, RP11-73B2.6, GPR107, RP11-561N12.2, LRRN3, PCYT1A, ELL3, VN1R85P, RP11-168J18.6, KCNH1, MKRN3, HSP90AA1, WDR26, ASNSP1, TNIK, CHRNG, GHR, RP3-393P12.1,
RAB18, MBTPS2, KLF2P4, NOTCH2P1, CANT1, RP11-307L3.2, RP11-262D11.2, POU4F2, RABGAP1, TRGV5, SERPINA6, ATP6V1H, FTLP2, UTP25, LA16C-431H6.6, KIAA1143, NLRP11, ECT2, OLFML3, TMEM135, CTD-2313J17.3, RPS10P5, MYL12BP3, ZNF442, RPS10P3,
USP54, LRRC8B, ZFYVE26, SCYL2, ANXA6, ZW10, ZNF420, PAF1, RP11-264F23.1, RAMACL, GTF3C4, PRKDC, VPS8, OPA1, GAPDHP20, LIN28A, ZNF849P, ACTL6A, PLAA, RP11-52B19.10, ZNF209P, TENM3, DNAJC5B, USP13, PPP1CC,
SRP54-AS1, ZNF415, PPP4R3B, TMEM106C, RAX2, NCAPD3, ZNF569, AC007969.5, DAG1, SMARCA1, RBMXP4, RP11-409K15.1, RTN3, ZBTB44, ARL6IP1, SLC35D4, BNIP3P34, LRRC37A4P, COPB2, RP11-241F15.10, COPS5, ATP13A3, CCDC6, FBXW2, KCTD3,
ZBTB5, NCBP2, ATG3, BNIPL, USP6NL, RRAGB, MLH1, SPTLC2, WAPL, EDN1, GRPR, C11orf52, PCDHA5, ST6GAL2, HLA-DPB1, ZNF354C, SYNRG, SERINC4, GBA1, NAA30, NDUFB5, ELF5, ACACA, PRDM5, GAGE2A

Transcription factor: ZNF727 (zinc finger protein 727)
